Organism: Homo sapiens
Source: miEAA, miRPathDB GO Biological process mature

microRNAs (2):
- hsa-miR-125b-5p
- hsa-miR-155-5p

microRNA set: vesicle tethering to Golgi
